Organism: Canis lupus familiaris
Source: Gene Ontology annotations
Aspect: molecular function
Evidence codes: IEA electronic annotation

Genes annotated directly (2):
- INPP5F (inositol polyphosphate-5-phosphatase F): enables, IEA
- SACM1L: enables, IEA

GO term: phosphatidylinositol-4-phosphate phosphatase activity
Catalysis of the reaction: a 1,2-diacyl-sn-glycero-3-phospho-(1D-myo-inositol 4-phosphate) + H2O = a 1,2-diacyl-sn-glycero-3-phospho-(1D-myo-inositol) + phosphate.
Identifier: GO:0043812
Synonyms: phosphatidylinositol 4-phosphate phosphatase activity
Parent terms: is a phosphatidylinositol phosphate 4-phosphatase activity; is a phosphatidylinositol monophosphate phosphatase activity
